peptide:proton symporter activity
Homo sapiens, Gene Ontology annotations

Enables the transfer of a solute or solutes from one side of a membrane to the other according to the reaction: peptide(out) + H+(out) = peptide(in) + H+(in), up its concentration gradient. The transporter binds the solute and undergoes a series of conformational changes. Transport works equally well in either direction and is driven by hydrogen ion movement.

Identifier: GO:0015333
Synonyms: peptide:hydrogen symporter activity
Parent terms: is a solute:proton symporter activity; is a peptide transmembrane transporter activity
Aspect: molecular function
Evidence codes: IDA direct assay; IEA electronic annotation; TAS traceable author statement

Genes annotated directly (4):
- SLC15A1 (solute carrier family 15 member 1): enables, IDA PMID:18367661; IDA PMID:19685173; IDA PMID:7896779; IDA PMID:8914574; 3 more
- SLC15A2 (solute carrier family 15 member 2): enables, IDA PMID:18367661; IDA (has input N-acetylmuramyl-L-alanyl-D-isoglutamine(1-); has output N-acetylmuramyl-L-alanyl-D-isoglutamine(1-)) PMID:31073693; IDA (occurs in plasma membrane; occurs in kidney) PMID:7756356; TAS PMID:7756356; 1 more
- SLC15A3 (solute carrier family 15 member 3): enables, TAS
- SLC15A4 (solute carrier family 15 member 4): enables, IDA PMID:25238095; IDA PMID:29224352; TAS; IEA
